Organism: Homo sapiens
Source: Enrichr library Rummagene transcription factors
Set type: gene sets mined from supplementary tables of open-access papers
Resource: https://rummagene.com/

Genes (62):
- MYO1B (myosin IB)
- P2RX1 (purinergic receptor P2X 1)
- FHL2 (four and a half LIM domains 2)
- SNX2 (sorting nexin 2)
- CYLD (CYLD lysine 63 deubiquitinase)
- SRF (serum response factor)
- CSRP2 (cysteine and glycine rich protein 2)
- ELK1 (ETS transcription factor ELK1)
- MYH6 (myosin heavy chain 6)
- BCL2 (BCL2 apoptosis regulator)
- GLIPR1 (GLI pathogenesis related 1)
- FLT4 (fms related receptor tyrosine kinase 4)
- NPM1 (nucleophosmin 1)
- RAMP1 (receptor activity modifying protein 1)
- MED6 (mediator complex subunit 6)
- GTF2H5 (general transcription factor IIH subunit 5)
- PAFAH1B1 (platelet activating factor acetylhydrolase 1b regulatory subunit 1)
- ACTG2 (actin gamma 2, smooth muscle)
- BRD3 (bromodomain containing 3)
- GLRX3 (glutaredoxin 3)
- ITGA6 (integrin subunit alpha 6)
- CTNNB1 (catenin beta 1)
- EGR2 (early growth response 2)
- SPTBN2 (spectrin beta, non-erythrocytic 2)
- PMFBP1 (polyamine modulated factor 1 binding protein 1)
- MAP4K4 (mitogen-activated protein kinase kinase kinase kinase 4)
- EYA3 (EYA transcriptional coactivator and phosphatase 3)
- MINDY2 (MINDY lysine 48 deubiquitinase 2)
- MYL9 (myosin light chain 9)
- NFATC2 (nuclear factor of activated T cells 2)
- PPIA (peptidylprolyl isomerase A)
- HIF3A (hypoxia inducible factor 3 subunit alpha)
- AMD1 (adenosylmethionine decarboxylase 1)
- PCDH15 (protocadherin related 15)
- GDA (guanine deaminase)
- FBXO42 (F-box protein 42)
- NLRP1 (NLR family pyrin domain containing 1)
- ITGA9 (integrin subunit alpha 9)
- ARC (activity regulated cytoskeleton associated protein)
- RAB27B (RAB27B, member RAS oncogene family)
- NR4A1 (nuclear receptor subfamily 4 group A member 1)
- ITGA1 (integrin subunit alpha 1)
- TUBB4B (tubulin beta 4B class IVb)
- NECTIN1 (nectin cell adhesion molecule 1)
- EGR3 (early growth response 3)
- NCOA7 (nuclear receptor coactivator 7)
- ANKRD6 (ankyrin repeat domain 6)
- SHOC2 (SHOC2 leucine rich repeat scaffold protein)
- RFC4 (replication factor C subunit 4)
- SLC8A1 (solute carrier family 8 member A1)
- PDLIM7 (PDZ and LIM domain 7)
- TNNT2 (troponin T2, cardiac type)
- ARHGAP20 (Rho GTPase activating protein 20)
- TMBIM4 (transmembrane BAX inhibitor motif containing 4)
- LMCD1 (LIM and cysteine rich domains 1)
- NET1 (neuroepithelial cell transforming 1)
- TAGLN (transgelin)
- CAPRIN1 (cell cycle associated protein 1)
- MCF2L (MCF.2 cell line derived transforming sequence like)
- GPM6A (glycoprotein M6A)
- CCN2 (cellular communication network factor 2)
- FOS (Fos proto-oncogene, AP-1 transcription factor subunit)

Gene set: PMC5110542-Data Sheet 2.XLS-EE SRF-2000-2015 QIAGEN All Rights Reserved SRF
Study: PMC5110542
